# toxic substance binding

Organism: Homo sapiens
Source: Harmonizome dataset GO Molecular Function Annotations 2015
Set type: molecular function

Interacting selectively and non-covalently with a toxic substance, a poisonous substance that causes damage to biological systems. (Gene Ontology, GO_0015643)

Genes (9):
A4GALT, ALB, ASS1, AZU1, DSG1, EPHX2, GUCY2C, PHAX, TMEM181

Link: http://amigo.geneontology.org/amigo/term/GO:0015643
